Organism: Caenorhabditis elegans
Source: WormEnrichr library Coexpression Predicted GO Biological Process 2018
Set type: genes predicted for the term from their co-expression with genes already linked to it

Genes (80):
tbp-1, pcn-1, ify-1, tsp-12, meg-3, mig-5, meg-1, act-2, dscc-1, ari-1.4, sws-1, rsa-1, mcm-7, spsb-2, gtf-2H2C, F40F8.11, cids-2, cdk-1, spn-4, efl-1, mom-2, air-1, npp-22, capg-2, nfyc-1,
dpl-1, zif-1, patr-1, fsn-1, hsr-9, sun-1, ntl-2.2, zfp-2, puf-6, spd-2, mex-6, apc-10, plk-1, gna-2, zen-4, wapl-1, T12C9.7, meg-2, snpc-1.1, tut-2, ect-2, ergo-1, sna-1, ulp-2, gld-3,
cyb-1, pafo-1, nop-1, ctf-8, cyk-4, meg-4, lin-53, pir-1, cdl-1, mans-4, rnr-1, cec-3, sut-6, wdr-5.1, smn-1, mex-5, orc-1, dvc-1, ubq-1, rpa-1, nasp-2, fbxl-2, sel-10, pash-1, rad-51,
lag-1, bath-42, dsh-2, inx-14, fzy-1

Gene list: G2/M transition of mitotic cell cycle (GO:0000086)
